GO term: mitotic DNA replication initiation
Species: Canis lupus familiaris
Database: Gene Ontology annotations
Description: Any DNA replication initiation involved in mitotic cell cycle DNA replication.
Identifier: GO:1902975
Synonyms: DNA replication initiation involved in mitotic cell cycle DNA replication
Parent terms: is a nuclear cell cycle DNA replication initiation; is a mitotic cell cycle process; part of mitotic DNA replication
Aspect: biological process
Evidence codes: IBA biological aspect of ancestor; IEA electronic annotation

Genes annotated directly (5):
- GINS3 (GINS complex subunit 3): involved in, IEA
- MCM2 (minichromosome maintenance complex component 2): involved in, IBA; IEA
- MCM3 (minichromosome maintenance complex component 3): involved in, IBA; IEA
- MCM4 (minichromosome maintenance complex component 4): involved in, IEA
- POLA1 (DNA polymerase alpha 1, catalytic subunit): involved in, IEA
